Organism: Homo sapiens
Source: Enrichr library DisGeNET
Set type: genes associated with a disease
Resource: https://www.disgenet.org

Genes (68):
PTK2B PLG AGT AGER IGF1 CAT CASP3 SERPINE1 ADCY3 ICAM1 AOC3 AOC2 TNFRSF11B TNF MSX2 PON1 ALB DUSP6 PON2 FGF2 EDN1 HP AKR1B1 ITGAM MPO
SPARC RELA THBS1 MTHFR ADM TCF7L2 ST3GAL4 BDKRB1 ADCY8 NOS2 NOX4 NOS3 AHR CREM PPIA VEGFA HMGB1 SOD2 FN1 THBS2 MOK HMOX1 OR10A4 REN SOD1
RIMS2 E2F1 ASS1 ADAMTS13 TGFBI RENBP CMA1 SGK1 APOE SELL CCL2 EEF1A2 SERPINF1 AKT1 IGFBP7 FASLG ATF3 GLP1R

Gene set: Diabetic Angiopathies
